hydrogen peroxide channel activity
Macaca mulatta, Gene Ontology annotations

Enables the energy-independent facilitated diffusion of H2O2 through a transmembrane aqueous pore or channel.

Identifier: GO:0140070
Parent terms: is a channel activity
Aspect: molecular function
Evidence codes: IEA electronic annotation

Genes annotated directly (2):
- AQP11 (aquaporin 11): enables, IEA
- AQP9 (aquaporin 9): enables, IEA
